Transcription factor: top-2 (DNA topoisomerase 2 top-2)
Species: Caenorhabditis elegans
Database: TransmiR v3, ChIP-seq

Level 1: binding at a predicted promoter (110):
cel-lin-4 cel-mir-1 cel-mir-1018 cel-mir-1019 cel-mir-1021 cel-mir-124 cel-mir-1817 cel-mir-1824 cel-mir-1829a cel-mir-1829b cel-mir-1829c cel-mir-1830 cel-mir-1832a cel-mir-2 cel-mir-2210 cel-mir-2211 cel-mir-2216 cel-mir-2220 cel-mir-230 cel-mir-231 cel-mir-233 cel-mir-236 cel-mir-239a cel-mir-239b cel-mir-243
cel-mir-245 cel-mir-246 cel-mir-249 cel-mir-253 cel-mir-254 cel-mir-256 cel-mir-261 cel-mir-269 cel-mir-270 cel-mir-271 cel-mir-272 cel-mir-273 cel-mir-34 cel-mir-354 cel-mir-355 cel-mir-356a cel-mir-356b cel-mir-42 cel-mir-43 cel-mir-46 cel-mir-48 cel-mir-4805 cel-mir-4806 cel-mir-4807 cel-mir-4808
cel-mir-4809 cel-mir-4810a cel-mir-4810b cel-mir-4812 cel-mir-4813 cel-mir-4920 cel-mir-4921 cel-mir-4922-2 cel-mir-4923a cel-mir-4923b cel-mir-4924 cel-mir-4925 cel-mir-4926 cel-mir-4929 cel-mir-4932 cel-mir-4936 cel-mir-4938 cel-mir-50 cel-mir-51 cel-mir-52 cel-mir-53 cel-mir-5545 cel-mir-5549 cel-mir-5550 cel-mir-5592-2
cel-mir-5595 cel-mir-55b cel-mir-57 cel-mir-58a cel-mir-60 cel-mir-62 cel-mir-70 cel-mir-71 cel-mir-72 cel-mir-75 cel-mir-76 cel-mir-77 cel-mir-787 cel-mir-790 cel-mir-794 cel-mir-795 cel-mir-799 cel-mir-80 cel-mir-81 cel-mir-8186-1 cel-mir-8190 cel-mir-8192 cel-mir-82 cel-mir-8201 cel-mir-8202
cel-mir-8205 cel-mir-8207 cel-mir-8208 cel-mir-8209 cel-mir-8210 cel-mir-8211 cel-mir-8212 cel-mir-84 cel-mir-86 cel-mir-90

Level 2: binding at a promoter supported by high-throughput data (40):
cel-let-7 cel-mir-2207 cel-mir-2215 cel-mir-228 cel-mir-229 cel-mir-232 cel-mir-235 cel-mir-241 cel-mir-244 cel-mir-250 cel-mir-264 cel-mir-35 cel-mir-36 cel-mir-37 cel-mir-38 cel-mir-39 cel-mir-392 cel-mir-40 cel-mir-41 cel-mir-44 cel-mir-45 cel-mir-47 cel-mir-49 cel-mir-4934 cel-mir-54
cel-mir-55 cel-mir-5547 cel-mir-5551 cel-mir-56 cel-mir-59 cel-mir-61 cel-mir-64 cel-mir-65 cel-mir-66 cel-mir-73 cel-mir-74 cel-mir-79 cel-mir-800 cel-mir-8186-2 cel-mir-8204
